reticulophagy
Arabidopsis thaliana, Gene Ontology annotations

The selective autohagy process in which parts of the endoplasmic reticulum are loaded into autophagosomes, delivered to the vacuole, and degraded in response to changing cellular conditions.

Identifier: GO:0061709
Synonyms: autophagy of the endoplasmic reticulum; autophagy of the ER; endoplasmic reticulum autophagy; ER autophagy; ER-phagy
Parent terms: is a macroautophagy
Aspect: biological process
Evidence codes: IBA biological aspect of ancestor

Genes annotated directly: involved in, IBA (6):
- CCP2 (ubiquitin-fold modifier)
- AT4G30790 (autophagy-like protein)
- ATG2
- APG9 (autophagy 9 (APG9))
- AT3G46220 (E3 UFM1-protein ligase-like protein)
- AT1G27530 (ubiquitin-fold modifier-conjugating enzyme)
